# GO0009055 electron carrier activity

Organism: Homo sapiens
Source: miEAA, miRWalk GO mature

microRNAs (91):
hsa-let-7a-5p hsa-let-7b-5p hsa-let-7c-5p hsa-let-7e-5p hsa-let-7f-5p hsa-miR-1-3p hsa-miR-100-5p hsa-miR-103a-2-5p hsa-miR-103a-3p hsa-miR-106a-5p hsa-miR-106b-3p hsa-miR-106b-5p hsa-miR-107 hsa-miR-10a-5p hsa-miR-122-5p hsa-miR-1226-3p hsa-miR-1229-3p hsa-miR-124-3p hsa-miR-125b-5p hsa-miR-128-3p hsa-miR-1301-3p hsa-miR-1304-5p hsa-miR-132-3p hsa-miR-148b-3p hsa-miR-149-5p
hsa-miR-155-5p hsa-miR-15a-5p hsa-miR-15b-5p hsa-miR-16-5p hsa-miR-17-3p hsa-miR-17-5p hsa-miR-183-5p hsa-miR-186-5p hsa-miR-18a-3p hsa-miR-18a-5p hsa-miR-1909-3p hsa-miR-1914-5p hsa-miR-192-5p hsa-miR-193b-3p hsa-miR-196b-5p hsa-miR-19b-3p hsa-miR-203a-3p hsa-miR-20a-5p hsa-miR-21-5p hsa-miR-210-3p hsa-miR-215-5p hsa-miR-221-3p hsa-miR-222-3p hsa-miR-24-3p hsa-miR-25-3p
hsa-miR-26a-5p hsa-miR-26b-5p hsa-miR-27b-3p hsa-miR-296-3p hsa-miR-30a-5p hsa-miR-30c-2-3p hsa-miR-30c-5p hsa-miR-31-5p hsa-miR-32-5p hsa-miR-320a-3p hsa-miR-324-3p hsa-miR-324-5p hsa-miR-331-3p hsa-miR-335-5p hsa-miR-340-5p hsa-miR-342-3p hsa-miR-342-5p hsa-miR-346 hsa-miR-34a-5p hsa-miR-375-3p hsa-miR-422a hsa-miR-423-3p hsa-miR-425-5p hsa-miR-455-3p hsa-miR-484
hsa-miR-488-3p hsa-miR-488-5p hsa-miR-504-5p hsa-miR-505-5p hsa-miR-548b-3p hsa-miR-590-3p hsa-miR-615-3p hsa-miR-671-5p hsa-miR-7-5p hsa-miR-744-5p hsa-miR-877-3p hsa-miR-877-5p hsa-miR-9-5p hsa-miR-92a-3p hsa-miR-93-5p hsa-miR-940
